Faundes-Banka Syndrome
Rattus norvegicus, Rat Genome Database disease ontology annotations

An autosomal dominant disorder characterized by variable combinations of developmental delay and microcephaly, as well as micrognathia and other dysmorphic features. Caused by heterozygous mutation in the EIF5A gene on chromosome 17p13. (OMIM)

Identifier: DOID:9003915
Synonyms: EIF5A-RELATED DISORDER; FABAS
Parent terms: is a microcephaly; is a syndrome; is a Facies; is a Developmental Disabilities
Evidence codes: ISO sequence orthology

Genes annotated directly (1):
- Eif5a (eukaryotic translation initiation factor 5A): ISO from OMIM; ISO from ClinVar PMID:25741868
